Single cell expression cluster 107: Ciliated cells - Cilia assembly & function
Homo sapiens, Human Protein Atlas

Genes (203):
CFAP90, RSPH9, LDLRAD1, LRRC46, CIPC, CFAP53, CLEC19A, KCNRG, CCDC74B, DRC12, CETN2, CBY1, SLC23A1, SRD5A2, NAT1, TRIP13, FHAD1, CCDC170, DYNLT4, LRRC23, DYNLT1, CAPS, STK33, IFT43, C11orf16,
IFT52, RSPH3, IQUB, RABL2B, MRPS31, C7orf57, DNAI2, CFAP300, CATIP, AK7, FOXJ1, PPOX, MCAT, WDR54, TMEM212, DNAH3, CFAP95, SCAMP4, CCDC74A, IFT46, TEKT2, CFAP276, MKS1, OSCP1, NHLRC4,
C21orf58, TTLL10, CFAP57, WRAP53, CFAP184, TCTN1, GRIN3B, SAXO2, TTC21B, KIF9, LRRC34, METTL27, FBXW9, ANKRD54, CCDC181, DYDC2, TPPP3, IFT38, CFAP77, GSTA2, EPPIN-WFDC6, WDR90, SPEF1, PRDX5, RSPH14,
STMND1, ZC2HC1A, ZNF584, C22orf15, PRLH, C11orf97, IFT81, DCDC2B, ENDOG, CCDC78, KIF19, MORN2, CD164L2, UNC119B, DZIP1L, TMEM190, ODAD4, MORN5, CIMAP1B, CDHR4, LRRC10B, TSPAN19, INPP5E, RAB36, CIMIP5,
CAPSL, SPMIP6, TP73, WDR38, CHD9NB, UMODL1, IK, C20orf96, CPLANE1, PSENEN, B9D2, ACYP1, CIMAP3, OTOR, PIERCE2, IFT70B, ENKUR, DNAH12, FTO, CDS1, DPY30, CFAP298, CCDC146, MZF1, IFT54,
HSPBP1, CIBAR2, MNS1, IFT25, ANKRD66, HOATZ, FAM216B, CATSPERD, DENND6B, CPLANE2, RP1, CDK20, CIMIP1, ZDHHC1, DYNLT2B, RIIAD1, CFAP144, NUDC, ERICH3, SNTN, PPIL6, IFT27, MROH9, DNAH5, ENSG00000249773,
APOBEC4, RUVBL1, CFAP263, LRRC45, NME5, TEKT1, RUVBL2, DRC10, OMG, STOML3, BBOF1, ZMYND10, COQ4, ODAD3, GAS2L2, UFC1, CIMIP2B, SAMD15, B9D1, MEIG1, RSPH1, LRRC43, CCDC190, PLPPR3, PIERCE1,
MORN1, RIBC2, CCDC17, MYCBP, PITPNM1, DNAAF6, CFAP126, FAM174A, DRC2, DNAJB13, CFAP74, ENKD1, HSD11B1L, TEKT4, CFAP141, TMEM68, CFAP210, HOXC4, CFAP45, DNAL1, EFHC1, ZNF440, MRLN, EFCAB10, RSPH4A,
PROSER3, UBXN10, TUBA4B
